Organism: Homo sapiens
Source: Probes & Drugs

Targets (4):
- HPGD (15-hydroxyprostaglandin dehydrogenase): biochemical pActivity 4.45
- KMT2A (lysine methyltransferase 2A): biochemical pActivity 5.3
- L3MBTL1 (L3MBTL histone methyl-lysine binding protein 1): biochemical pActivity 4.45
- MEN1 (menin 1): biochemical pActivity 5.3

Compound: PD228642
